Organism: Homo sapiens
Source: Enrichr library BioPlex 2017
Set type: proteins that physically interact with the named protein or belong to its complex
Resource: http://bioplex.hms.harvard.edu/

Genes (10):
GNPTAB, SDF2L1, CARMIL1, TMX1, RTN4, RARG, SLX9, GNPTG, STEAP2, CEACAM8

Gene list: ZPLD1
